microRNA set: pyrimidine dimer repair by nucleotide-excision repair (GO:0000720)
Species: Homo sapiens
Database: miEAA, GO Annotations indirect mature

microRNAs (37):
- hsa-let-7c-5p
- hsa-miR-124-3p
- hsa-miR-126-3p
- hsa-miR-128-3p
- hsa-miR-132-3p
- hsa-miR-133b
- hsa-miR-138-5p
- hsa-miR-142-5p
- hsa-miR-155-3p
- hsa-miR-155-5p
- hsa-miR-181a-5p
- hsa-miR-181b-5p
- hsa-miR-181c-5p
- hsa-miR-192-5p
- hsa-miR-199a-5p
- hsa-miR-199b-5p
- hsa-miR-200c-3p
- hsa-miR-204-5p
- hsa-miR-215-5p
- hsa-miR-216a-5p
- hsa-miR-217-5p
- hsa-miR-22-3p
- hsa-miR-221-3p
- hsa-miR-23b-3p
- hsa-miR-29c-3p
- hsa-miR-331-3p
- hsa-miR-34a-3p
- hsa-miR-34a-5p
- hsa-miR-373-3p
- hsa-miR-4474-5p
- hsa-miR-449a
- hsa-miR-449b-5p
- hsa-miR-520c-3p
- hsa-miR-543
- hsa-miR-548at-5p
- hsa-miR-9-5p
- hsa-miR-92a-3p
